# PMC4924339 F2

Organism: Homo sapiens
Source: Enrichr library PFOCR Pathways 2023
Set type: genes read from a pathway figure of a published paper
Resource: https://pfocr.wikipathways.org/

Genes (9):
- ATM (ATM serine/threonine kinase)
- ATR (ATR checkpoint kinase)
- CTC1 (CST telomere replication complex component 1)
- POT1 (protection of telomeres 1)
- POT1A
- STN1 (STN1 subunit of CST complex)
- TEN1 (TEN1 subunit of CST complex)
- TERT (telomerase reverse transcriptase)
- TPP1 (tripeptidyl peptidase 1)

Study: PMC4924339
